PD143354
Homo sapiens, Probes & Drugs

Targets (4):
- GAA (alpha glucosidase): biochemical pActivity 7.4
- MGAM (maltase-glucoamylase): biochemical pActivity 7.4
- MGAM2 (maltase-glucoamylase 2 (putative)): biochemical pActivity 7.4
- SI (sucrase-isomaltase): biochemical pActivity 7.4
